Transcription factor: ZFP14 (ZFP14 zinc finger protein)
Species: Homo sapiens
Database: ChEA3 tissue library, fibroblast
Content: genes co-expressed with the factor in samples of this tissue

Co-expressed genes (300):
CA5A, BDH1, OLA1P3, FRRS1L, TMEM266, FGF13, NOS1, FAM221A, TMEM145, RP11-124D2.7, TSLIG3C, RNF125, PDE1B, HAMP, RPS6KA5, C1orf167, SLC26A8, ABCC6, GOLGA8R, CEACAM8, RP11-208P4.1, SPN, RP11-77H9.1, LGSN, CDH17,
PRAM1, TVP23C, ZNF785, ZNF793, NWD1, LYPD5, PTCHD1, TMPRSS11BNL, LA16C-431H6.6, HSPE1P10, RP11-310N16.1, IKZF3, RP11-624J6.2, AC156455.2, C2orf81, KLRD1, RP11-809N15.3, ADRA1A, ZBTB3, RP11-480I12.9, RP11-567M21.3, CCDC122, AC110926.4, INPP5B, FTLP6,
ATP1B4, LDLRAD1, PRRG4, ZSCAN25, LCN15, SACK1F, ACTL11P, MCF2L2, MPV17L, CYP1A2, SFXN2, KLK10, MTO1, LCA5L, CA13, TCF23, ZNF431, RP11-307A17.2, LRRC49, SH2D3A, ZBTB8B, CLNK, AC016712.1, GREB1, RPS6KL1,
KCNK3, TMEM78, C5AR1, FAM227A, GRHL1, ZNF713, ZNF8, ABHD1, FFAR2, FCRL2, CASP16P, DNAAF1, OPRD1, NIBAN3, CDC20B, NLRP12, RDH13, KIR3DX1, ZNF674, PSPN, CFAP92, ZNF506, RP11-231P20.6, ACAP1, AC019109.1,
RNFT2, PPP5D1P, SYTL1, SLC52A1, PRKN, TRIM73, SERPINA10, HCAR1, CYP4B1, VAV1, ZNF169, ZC3H12D, CCL22, ZNF345, ZNF843, CEACAM22P, GATAD1, FTLP2, AGAP12P, CCDC30, RP11-566K19.12, KCNG4, CCDC62, HINFP, JRK,
LYRM7, ATP1A4, AC074019.2, PKD1L2, DCDC1, TNFRSF9, CTCFL, KCNB1, CTC-281F24.3, MYLK3, RILPL1, ZNF788P, CCDC144BP, RPS6P20, CCDC125, CFAP97D1, ZNF850, CCDC88B, DMAC2L, CATSPERG, PTPN3, FAAP24, ADGRD2, HELB, ANKLE1,
PTGES3L, MAST1, CLDN16, PCDHA4, SYTL4, LINC00933, ZNF665, CFAP69, ZNF90, SLCO1A2, LRRC37A2, FAM186A, ZNF587, SPIB, LRRC57, CTD-2521M24.4, YWHAQP5, MAGI2, ZC3H12B, RP1L1, RP11-586D19.1, MRPS17P1, DHODH, CPAMD8, STMND1,
ZNF556, GGT6, MYOZ3, SLFN12L, PTP4A2, LYZ, EXOC3L2, KCTD19, SLC60A1, FAM228B, SPATA6L, C4BPB, ZNF549, GYG2P1, ACOXL, MANSC1, SENP7, RP3-340B19.2, NUGGC, RP11-15G8.1, CR1, YBX1P3, ZRANB3, HNRNPA1P67, TTYH1,
C3orf62, CLEC7A, CTD-2554C21.2, TRPM8, GSDMA, CHST6, CASP10, BICDL1, RASSF6, BORCS8, EYS, IYD, ZNF844, TMEM105, RP11-74M13.4, MEFV, RP11-96C23.11, SLC36A3, ZNF383, RP5-1000K24.2, STAP2, ADGRF1, ZNF562, CYP4F8, SLC47A1,
ZNF557, CFAP107, ASRGL1, CCDC24, LILRA2, ADARB2, ZNF519, ZNF675, MGAT4C, ZNF486, FCAR, REXO1L1P, USP9YP4, SHE, HERC2P8, TNPO3, ACOT11, ZNF382, PRR19, CACNG8, TRIM16L, RP11-153M7.3, TAF8, CAMKMT, RP11-551L14.4,
NMNAT1, PCDHA10, MORN3, GPR157, NOS2P3, PCDHA9, RP11-231P20.2, KLK2, CREG2, ZNF766, RP11-339B9.1, RP11-58E21.1, LRRTM4, EMC3-AS1, HERC2P5, ADGRG2, XPNPEP3, RP11-270M14.1, MAB21L3, METTL2B, MDM4, PLIN5, PDE6A, XKR9, VDAC1P4,
SLC13A5, MTRFR, ATCAY, AC111200.2, TAS2R4, WNT9B, SLC15A1, C5AR2, OCLN, GP2, ASB18, ATP10B, VSIG1, LAIR1, SCAI, ATP6V0D2, PLEKHD1, ELOCP33, CDK5RAP1, LRIG2, ZNF329, RCSD1, IGSF6, PANO1, ZNF396
